fertilization defective hermaphrodite
Caenorhabditis elegans, WormBase phenotype annotations

Any perturbation that disrupts the fusion of male and female gametes (sperm and oocyte) in adult hermaphrodites during sexual reproduction.

Identifier: WBPhenotype:0001386
Parent terms: is a fertilization defective
Child terms with annotated genes: spermatozoa retro location defective (11)

Genes whose perturbation gives this phenotype (8):
- eri-3 (Reverse transcriptase domain-containing protein): (allele) WB:WBVar00087744
- fcd-2 (FANCD2): (allele) WBPaper00028819
- fer-14: (allele) WB:WBVar00087748
- fer-6: (allele) WB:WBVar00087746
- kgb-1 (GLH-binding kinase 1): (allele) WBPaper00031869
- mib-1 (RING-type domain-containing protein): (allele) WB:WBVar00087743; (allele) WB:WBVar00087745
- mrpl-9 (Large ribosomal subunit protein bL9m): (allele) WBPaper00028730
- rpn-10 (26S proteasome non-ATPase regulatory subunit 4): (allele) WBPaper00028730

Further genes annotated to more specific terms (8):
C17D12.19, fat-2, fat-3, fer-1, fer-7, rme-2, spe-13, spe-9
